Organism: Dictyostelium discoideum
Source: Gene Ontology annotations
Aspect: cellular component
Further genes annotated only to more specific terms: 951
Evidence codes: EXP inferred from experiment; IBA biological aspect of ancestor; IDA direct assay; IEA electronic annotation; IGC genomic context; ISS sequence or structural similarity; TAS traceable author statement

Genes annotated directly (41):
- abcG2 (ABC transporter G family protein): located in, IEA; IGC PMID:12456012
- dagA (PH domain-containing protein): is active in, IDA (existence overlaps cellular response to cAMP) PMID:15470246; IDA (existence overlaps cellular response to cAMP) PMID:7790361
- dcsA (UDP-glucose:1,4-beta-D-glucan 4-beta-D-glucosyltransferase): is active in, IBA | located in, IDA PMID:25208883; IEA
- DDB_G0272368 (hypothetical protein): located in, IDA PMID:22809629
- DDB_G0275967 (amidase family protein): located in, IDA PMID:22730904
- DDB_G0290959 (hypothetical protein): located in, TAS PMID:20195510
- dgkA (diacylglycerol kinase): is active in, IBA | located in, IDA PMID:1321427; IDA PMID:8769416; IEA
- gcA (guanylyl cyclase): located in, TAS PMID:15473840; IEA
- gchA (GTP cyclohydrolase I): located in, IDA PMID:8660315
- gp130 (glycoprotein 130): located in, IDA PMID:8831554
- gpbB (hypothetical protein): part of, IDA PMID:24930026
- gxcDD (Arf GTPase activating protein): located in, IDA PMID:17584488; IEA
- iplA (Ca2+ channel): located in, IEA; ISS PMID:10970875
- mekA (MAP kinase kinase): located in, TAS PMID:15473840
- mipp1 (multiple inositol polyphosphate phosphatase): located in, TAS PMID:21222625; IEA
- myoI (class VII unconventional myosin): is active in, IBA | part of, IDA PMID:17671169
- nhe1 (Na-H exchanger): is active in, IDA PMID:15851518 | located in, IEA
- nramp1 (natural resistance-associated macrophage protein): located in, IDA PMID:16138906; IEA
- nsfA (N-ethylmaleimide-sensitive fusion protein): located in, IDA PMID:10727946
- pakB (PAKA subfamily protein kinase): located in, EXP PMID:15509655; IDA PMID:9774403; IEA
- pakC (PAKA subfamily protein kinase): located in, EXP PMID:15483055; IEA
- patA (P-type ATPase): located in, TAS PMID:7499325; IEA
- pefA (penta EF hand calcium binding protein): located in, EXP PMID:11927596; IEA | part of, IDA PMID:11481037
- pefB (penta EF hand calcium binding protein): located in, IDA PMID:11481037; EXP PMID:11927596; IEA
- pikB (phosphatidylinositol-4,5-diphosphate 3-kinase): located in, TAS PMID:15473840
- plc (phosphoinositide-specific phospholipase C): is active in, IDA PMID:1315514
- ponB (ponticulin-related protein): located in, ISS PMID:12890554
- ppk1 (poly P kinase): is active in, IBA | located in, IDA PMID:17940044
- psaA (puromycin-sensitive aminopeptidase-like protein): located in, IDA PMID:3209006
- rab14 (Rab GTPase): located in, EXP PMID:12186956; IEA
- racH (Rho GTPase): located in, IEA | part of, IDA PMID:17004322
- rhgA (Rh-like protein/ammonium transporter): located in, IEA; ISS PMID:11220631
- scsA (GTP-specific succinyl-CoA synthetase alpha subunit): located in, IDA PMID:8448193
- spnA (protein serine/threonine phosphatase): located in, IDA PMID:9585512
- tagD (ABC transporter B family protein): is active in, IBA | located in, IEA; IGC PMID:12456012
- talA (hypothetical protein): located in, IDA (existence overlaps chemotaxis) PMID:17671169
- tmem184B (transmembrane protein 184B): is active in, IBA | located in, ISS; IEA
- vacA (prohibitin domain-containing protein): located in, IEA | part of, IDA PMID:32482795
- vacB (prohibitin domain-containing protein): located in, IEA | part of, IDA PMID:16750281; IDA PMID:32482795
- vacC (band 7 family protein): part of, IDA PMID:32482795
- vti1A (v-SNARE family protein): located in, EXP PMID:12175335; IEA

Genes annotated directly: located in, IEA (1061):
DDB_G0290223, DDB_G0276997, DDB_G0269782, DDB_G0284479, DDB_G0287543, DDB_G0275951, DDB_G0293028, gnt15, DDB_G0283513, DDB_G0270694, fut9, CYP513D1, DDB_G0273041, DDB_G0276489, DDB_G0295849, abkD, DDB_G0267874, DDB_G0276225, DDB_G0285787, DDB_G0287003, DDB_G0272174, amtB, DDB_G0291600, DDB_G0279065, rasG,
pex13, rheb, DDB_G0278719, DDB_G0291568, tmem14A, DDB_G0284993, DDB_G0288661, DDB_G0288627, fslG, CYP555A1, atp9b, DDB_G0280105, DDB_G0291406, DDB_G0281331, captD, DDB_G0280235, DDB_G0270936, DDB_G0284325, ctrA, DDB_G0281039, abcB5, DDB_G0270662, DDB_G0286493, DDB_G0289065, crlG,
DDB_G0290153, DDB_G0281515, grlH, tgrI3, oxaB, fscH, rsmA, DDB_G0275297, spc1, DDB_G0291115, tsg101, DDB_G0267482, DDB_G0283675, DDB_G0272220, DDB_G0287263, lmpC, DDB_G0271238, DDB_G0278773, mbtps2, DDB_G0271968, DDB_G0281067, DDB_G0272636, DDB_G0283807, DDB_G0267984, DDB_G0287299,
sibA, fut4, DDB_G0288599, DDB_G0280125, psenA, CYP519D1, msp, DDB_G0291516, dhkJ, fslA, uqcrb, gdt2, ap2a1-2, alg10, DDB_G0283425, grlE, DDB_G0287423, DDB_G0281339, grlM, spiA, DDB_G0269380, nad11, DDB_G0293444, vamp7A, ost1,
abcA3, DDB_G0291904, DDB_G0287489, DDB_G0272126, tgrA4, pigQ, ost2, DDB_G0271786, cad3, tgrC4, DDB_G0284801, DDB_G0285409, rab11C, surf1-1, DDB_G0284135, DDB_G0279217, abcA8, DDB_G0273537, cnrK, DDB_G0286421, strn, DDB_G0286829, DDB_G0289901, DDB_G0293236, DDB_G0282061,
DDB_G0290203, DDB_G0278393, CYP518A1, captA, DDB_G0267718, tgrO2, fscB, DDB_G0283501, tmcB, tgrQ1, expl9, DDB_G0289771, gefW, DDB_G0281921, abcG5, cupC, DDB_G0282895, psiJ, vamp7B, carC, DDB_G0284395, vps26, DDB_G0279683, DDB_G0284605, DDB_G0276375,
psiF, CAX1, DDB_G0286897, carA-2, aqpA, rft1, CYP519C1, DDB_G0271894, DDB_G0273707, ebp, tgrA1, pks33, pigM, lvsB, ndufs8, DDB_G0279395, abcG18, DDB_G0280921, DDB_G0270022, DDB_G0278163, chcA, DDB_G0268382, DDB_G0274369, psiP, sibE,
DDB_G0286611, fut6, clcD, DDB_G0273477, tmem56B, dicB, lmpB, fslD, DDB_G0284253, psenB, tspA, abcC2, CYP519E1, DDB_G0290605, DDB_G0284397, prafA, zntC, tgrK2, DDB_G0287455, DDB_G0274251, vps29, carD, DDB_G0270978, syn5, DDB_G0276625,
fslM-2, DDB_G0287527, DDB_G0277179, DDB_G0271672, DDB_G0293388, DDB_G0275815, DDB_G0283507, cnrC, rasX, DDB_G0276009, sigH, DDB_G0271574, DDB_G0280551, clcE, DDB_G0273077, DDB_G0281883, sec61g, fscA, DDB_G0276017, DDB_G0275871, abcG1, DDB_G0271546, selk, mkkA, DDB_G0287737,
DDB_G0267942, DDB_G0286891, DDB_G0293930, tgrG1, tspC, phbA, CYP508B1, tgrF1, syn10, DDB_G0275149, wacA, DDB_G0288435, DDB_G0272468, icmA-2, DDB_G0282105, tmem56C, DDB_G0284665, DDB_G0284005, clc, DDB_G0268270, CYP522A1, gnt14, psiO, DDB_G0275849, grlD,
DDB_G0273809, rasD, DDB_G0287287, fslM-1, DDB_G0293170, vps35, DDB_G0267492, DDB_G0292752, xpr1, DDB_G0281939, pks45, DDB_G0281513, dcd3B, abcC13, DDB_G0280341, abcA5, DDB_G0282757, gnt5, sibC, DDB_G0275773, empC, DDB_G0282229, psiI, DDB_G0280761, DDB_G0285365,
DDB_G0277723, DDB_G0275899, DDB_G0267752, abcA6, amtA, DDB_G0272254, abcG11, DDB_G0289105, DDB_G0292918, DDB_G0283421, tmem170, expl1, gdt8, DDB_G0270932, DDB_G0272783, DDB_G0272144, DDB_G0279731, DDB_G0286503, CYP508A2-2, DDB_G0276259, DDB_G0273091, DDB_G0270564, DDB_G0279277, 5NT, cupD,
apm2, DDB_G0292186, fut2, tgrA3, tgrR2, DDB_G0286533, erg24, cupG, rsmD, DDB_G0280391, abcC6, DDB_G0287425, DDB_G0289741, tgrK3, grlP, DDB_G0271664, DDB_G0293610, lmpA, rsmE-2, abcC8, DDB_G0275543, DDB_G0273557, fscF, tgrC2, DDB_G0289829,
DDB_G0272342, samkC, DDB_G0276325, DDB_G0286481, dhkC, abcG19, cog3, crlC, rpkA, DDB_G0291758, DDB_G0285985, rhgB, DDB_G0290313, tspD, DDB_G0287729, dhkM, tgrP1, gnt9, DDB_G0285839, DDB_G0276319, shkC, gnt8, DDB_G0290341, DDB_G0268790, DDB_G0282959,
pakH-2, comC, tmem164, DDB_G0293652, DDB_G0286831, DDB_G0279279, pigH, DDB_G0284971, fscG, DDB_G0287015, dhkB, tgrA5, sdhD, captC, fscJ, CYP517A4, DDB_G0278521, DDB_G0287833, DDB_G0275765, DDB_G0285663, DDB_G0289357, DDB_G0284937, DDB_G0291326, DDB_G0281877, gdt1,
acrA, DDB_G0278631, DDB_G0292320, drkB, abcC7, grlJ, grlK, lrlA, kif9, DDB_G0281147, DDB_G0281321, tmem104, CYP513A3, DDB_G0277051, DDB_G0294567, DDB_G0278923, stt3, DDB_G0278979, DDB_G0269332, DDB_G0282971, DDB_G0276515, fut7, sybB, abcD1, tgrK1,
grlL, DDB_G0273105, DDB_G0292884, DDB_G0287441, abcG22, tmem144B, DDB_G0288971, DDB_G0295689, DDB_G0271012, DDB_G0280993, DDB_G0281323, DDB_G0287613, DDB_G0291888, fslH, DDB_G0277283, DDB_G0269882, abcC1, grlQ, DDB_G0288315, DDB_G0281643, DDB_G0288055, pigW, tmem50, vatH, DDB_G0274807,
cln3, rasV, dhkG, ionA, DDB_G0285587, DDB_G0290253, yipf5, CYP513E1, DDB_G0275097, tmem14B, abcA11, DDB_G0288535, nad1, ssr3, DDB_G0288955, manE, sigB, tmem33, DDB_G0268074, DDB_G0272012, DDB_G0272380, slob2, DDB_G0277167, DDB_G0276567, oxaA,
abcC14, DDB_G0285669, captB, abcA2, mhkC, crlE, DDB_G0293838, DDB_G0292058, DDB_G0267448, crlB, DDB_G0291301, DDB_G0288353, DDB_G0268584, DDB_G0284011, DDB_G0285299, psiN, DDB_G0292024, DDB_G0272550, CYP554A1, DDB_G0285665, DDB_G0277895, DDB_G0273837, DDB_G0289423, tgrM1, DDB_G0272716,
abcB4, DDB_G0287303, DDB_G0293626, DDB_G0285135, DDB_G0274347, abcG14, tgrB2, abcC10, grlG, DDB_G0283145, DDB_G0269864, DDB_G0278567, DDB_G0281465, CYP516A1, adcA, DDB_G0293304, DDB_G0275485, DDB_G0283669, DDB_G0279807, vps13F, DDB_G0273767, vps13A, DDB_G0291522, DDB_G0269942, icmA-1,
DDB_G0286703, tgrM2, manD, CYP513F1, DDB_G0275413, sec61a, DDB_G0290997, DDB_G0284807, crlA, dynB, itfg1, DDB_G0291374, DDB_G0274669, CYP519B1, DDB_G0280071, fslN, CYP520A1, DDB_G0291400, CYP556A1, DDB_G0282311, DDB_G0272420, abcA9, DDB_G0285049, rsmH, DDB_G0269724,
DDB_G0277605, pigN, aph1, DDB_G0285463, DDB_G0274069, gnt10, psiG-2, DDB_G0291107, rsmK, abcG7, yipf6, DDB_G0271852, DDB_G0285385, gnt6, DDB_G0276837, DDB_G0276999, DDB_G0289309, CYP508A1-2, ireA, syn1B, spc2, DDB_G0293786, expl8, sec11, rer1,
cupB, fut5, DDB_G0274175, fslE, DDB_G0274969, DDB_G0270186, DDB_G0272006, DDB_G0281489, DDB_G0289825, DDB_G0281931, DDB_G0269594, comD, DDB_G0286759, pakH-1, DDB_G0292430, DDB_G0291275, DDB_G0278683, rasU, fslO, iksA, DDB_G0291141, DDB_G0291722, DDB_G0267504, gacV, DDB_G0269840,
DDB_G0279785, vilA, DDB_G0287209, cox3, ctrC, DDB_G0269620, vti1B, abcD2, CYP514A2, rcdK, DDB_G0282025, fut1, DDB_G0278333, DDB_G0283731, DDB_G0283707, DDB_G0287163, DDB_G0288185, abcA4, gnt13, DDB_G0277699, DDB_G0267458, DDB_G0276541, DDB_G0267924, DDB_G0284893, shkE,
DDB_G0269046, fslF, DDB_G0283521, grlA, CYP508A3-1, fut3, DDB_G0284315, swp1, DDB_G0283629, p80, DDB_G0269998, sqle, pks14, yipf1, DDB_G0287601, abcG24, DDB_G0283913, rasW, DDB_G0272662, pgtD, DDB_G0285347, DDB_G0282305, DDB_G0286729, DDB_G0291720, noxA,
tgrA2, rapA, abcG12, psiL, DDB_G0267590, DDB_G0276083, gdt5, DDB_G0269330, DDB_G0274345, abcG9, DDB_G0291632, DDB_G0291874, wbp1, tmcC, CYP508A2-1, DDB_G0283985, DDB_G0270232, abcG17-2, drkC, DDB_G0292940, gnt12, DDB_G0270586, DDB_G0277569, cpnF, clcB,
abcG16, vps13E, DDB_G0278277, grlO, DDB_G0274821, DDB_G0274481, DDB_G0284393, DDB_G0276429, DDB_G0284491, DDB_G0289701, sfxn, DDB_G0286639, DDB_G0274187, DDB_G0278675, rasY, DDB_G0283049, DDB_G0286087, DDB_G0290369, DDB_G0292642, tspB, shkD, DDB_G0283573, tgrI1, DDB_G0284857, DDB_G0287319,
abcC5, pks36, pks6, DDB_G0278059, DDB_G0281429, eloA, DDB_G0288997, fscE, sybA, CYP517A2, CYP508A3-2, DDB_G0279931, DDB_G0279943, DDB_G0280437, tom1, DDB_G0289561, DDB_G0270086, DDB_G0285229, CYP516B1, cupF, DDB_G0274975, cpnA, CYP513A1, srpR, rimA,
gppA, cutA, DDB_G0272192, DDB_G0281021, DDB_G0279611, syn7A, DDB_G0280457, DDB_G0283503, DDB_G0290691, psiH, DDB_G0270422, noxC, DDB_G0286311, DDB_G0277665, tmem93, DDB_G0284981, DDB_G0279173, tgrL1, DDB_G0275611, desA, DDB_G0274739, acaA, abcG3, DDB_G0287301, racF1,
DDB_G0287165, fslL, DDB_G0268542, DDB_G0292836, DDB_G0268928, syn8B, DDB_G0292162, ap2s1, DDB_G0283155, rasC, abcG15, DDB_G0281105, tmem56A, DDB_G0284051, DDB_G0286235, cupH, DDB_G0281145, DDB_G0278529, ndufa12, mybR, fslK, abcC9, DDB_G0277063, abcC3, DDB_G0284249,
DDB_G0271066, DDB_G0281359, DDB_G0280329, cupA, tgrO4, pigC, gdt6, CYP521A1, cog2, rapB, DDB_G0287341, tgrC3, tgrJ1, pks9, gacU, DDB_G0272506, CYP514A1, DDB_G0278113, DDB_G0292412, DDB_G0268810, rsmF, surf1-2, syn1A, DDB_G0275813, ucr,
pks44, DDB_G0288801, abcA1, fut11, grlB, orfR1062, racE, DDB_G0277789, DDB_G0278975, amfr, expl6, fslJ-2, tmem144A, DDB_G0271294, DDB_G0290647, abcC15, DDB_G0290393, DDB_G0269096, fslP, DDB_G0289473, DDB_G0285667, DDB_G0278575, fslJ-1, DDB_G0292342, CYP519A1,
DDB_G0268754, DDB_G0295777, DDB_G0275381, tgrH1, rcaA, gnt7, arkA, DDB_G0285225, gdt4, sid1, DDB_G0290995, cmfB, DDB_G0304561, DDB_G0283855, pks39, tgrI2, syn16B, DDB_G0277313, DDB_G0281897, DDB_G0286141, abcC12, DDB_G0281707, tgrR1, fscD, DDB_G0274515,
CYP514A4, tgrO3, drkA, tipC, syn7B, DDB_G0280915, CYP51, DDB_G0284425, abcG8, DDB_G0287329, DDB_G0285545, DDB_G0279479, CYP513B1, psiK, coq2, tmem115, DDB_G0269052, DDB_G0288111, roco6, DDB_G0272038, abcG21, DDB_G0269644, DDB_G0293074, syn16A, DDB_G0273997,
DDB_G0295753, grlF, DDB_G0272999, CYP525A1, pks18, gnt11, DDB_G0293934, pks3, DDB_G0285519, ssr2, DDB_G0290491, DDB_G0281325, cdsA, DDB_G0293884, DDB_G0282011, DDB_G0286021, DDB_G0291011, DDB_G0280563, DDB_G0283633, mpdu1, DDB_G0284391, DDB_G0282483, DDB_G0274475, rapC, DDB_G0291055,
sibD, phbB, DDB_G0278315, abcG23, cpras1, patB, gefV, DDB_G0267860, fslC, DDB_G0293284, CYP515A1, DDB_G0278239, DDB_G0285975, rasZ, DDB_G0294619, crlD, abcG6, DDB_G0269296, DDB_G0287783, DDB_G0290911, DDB_G0288847, vps13B, rsmG, DDB_G0290657, rasB,
carB, DDB_G0284549, fscC, abcG17-1, CYP513C1, abcG4, clcC, grlC, DDB_G0291131, cox10, Dd5P1, DDB_G0269908, carA-1, DDB_G0287509, grlR, DDB_G0277575, psiG-1, fut10, ctaA, pmpA, DDB_G0295821, DDB_G0292078, kdelr, DDB_G0286749, tmem120,
abcG20, zntD, DDB_G0272406, DDB_G0283439, acgA, CYP515B1, rsmE-1, clcA, dhkE, abcD3, expl3, DDB_G0278265, fslB, atp5D, DDB_G0267700, CYP524A1, DDB_G0289747, DDB_G0272544, DDB_G0279477, tgrS1, med17, cyc1, DDB_G0267530, abcA7, DDB_G0283831,
tgrC5, DDB_G0287559, DDB_G0289991, DDB_G0285705, DDB_G0275535, DDB_G0285779, DDB_G0277253, DDB_G0278609, DDB_G0271234, DDB_G0293072, crsA, psiM, sibB, ancA, DDB_G0271456, DDB_G0283829, DDB_G0294236, DDB_G0277515, shkB, sdhC, CYP518B1, DDB_G0291480, rcdII, abcA10, DDB_G0282159,
vps13l, DDB_G0286627, DDB_G0288325, CYP508A1-1, DDB_G0285711, rsmJ, rsmB, DDB_G0279753, shkA, crlF, DDB_G0290291, sigG, DDB_G0286783, tspE, DDB_G0276513, DD3-3, DDB_G0287865, sre1, DDB_G0287449, DDB_G0292254, DDB_G0281401, DDB_G0273361, gdt9, DDB_G0275171, grlN,
fslQ, DDB_G0276663, DDB_G0285511, coxA, DDB_G0293534, irlE, DDB_G0277335, DDB_G0275205, noxB, DDB_G0284909, DDB_G0279271, ncstn, ap2a1-1, amtC, DDB_G0280521, DDB_G0283039, ctrB, cadA, DDB_G0285607, DDB_G0291364, rab24, prafB, tmem111, DDB_G0277263, DDB_G0280771,
CYP508D1, syn6, rasS, DDB_G0268060, DDB_G0273483, DDB_G0285345, DDB_G0292830, tgrN1, DDB_G0292042, DDB_G0292500, DDB_G0290991, DDB_G0290631, vps13D, DDB_G0277103, DDB_G0270312, clcF, kil1, spc3, cox1/2, CYP508C1, DDB_G0274209, abcG10, sigJ, CYP517A1, slrA,
DDB_G0287959, impA, CYP508A4, DDB_G0281235, DDB_G0286193, DDB_G0287217, DDB_G0284377, dcd3A, DDB_G0275793, DDB_G0285107, tgrO1

Genes annotated directly: is active in, IBA | located in, IEA (107):
- abcB1 (ABC transporter B family protein)
- abcB2 (ABC transporter B family protein)
- abcB3 (ABC transporter B family protein)
- abcB6 (ABC transporter B family protein)
- abcB7 (ABC transporter B family protein)
- abcH4 (hypothetical protein)
- alg7
- arsB (arsenite transport subunit B)
- atp7a (P-type ATPase)
- cnrB (cleft lip and palate transmembrane 1 family protein)
- cyb5C (cytochrome b5 C)
- cytB
- DDB_G0267582 (hypothetical protein)
- DDB_G0268230 (hypothetical protein)
- DDB_G0268586 (hypothetical protein)
- DDB_G0268784 (hypothetical protein)
- DDB_G0268996 (hypothetical protein)
- DDB_G0269014 (hypothetical protein)
- DDB_G0269328 (hypothetical protein)
- DDB_G0269550 (hypothetical protein)
- DDB_G0269590 (P-type ATPase)
- DDB_G0269766 (hypothetical protein)
- DDB_G0269964 (hypothetical protein)
- DDB_G0269978 (hypothetical protein)
- DDB_G0270720 (hypothetical protein)
- DDB_G0270942 (hypothetical protein)
- DDB_G0271484 (hypothetical protein)
- DDB_G0271516 (phosphoesterase, PA-phosphatase related-family protein)
- DDB_G0272202 (C2H2-type zinc finger-containing protein)
- DDB_G0273235 (P-type ATPase)
- DDB_G0273675 (P-type ATPase)
- DDB_G0274141 (hypothetical protein)
- DDB_G0274487 (hypothetical protein)
- DDB_G0275169 (hypothetical protein)
- DDB_G0275353 (hypothetical protein)
- DDB_G0275547 (phosphoesterase, PA-phosphatase related-family protein)
- DDB_G0275665 (transmembrane protein)
- DDB_G0276657 (hypothetical protein)
- DDB_G0276801 (hypothetical protein)
- DDB_G0277773 (solute carrier family 2 member protein)
- DDB_G0278047 (hypothetical protein)
- DDB_G0278161 (multi antimicrobial extrusion family protein)
- DDB_G0278227 (hypothetical protein)
- DDB_G0278261 (solute carrier family 2 member protein)
- DDB_G0278541
- DDB_G0279183 (P-type ATPase)
- DDB_G0279275 (hypothetical protein)
- DDB_G0279443 (hypothetical protein)
- DDB_G0281099
- DDB_G0281155 (sugar transporter family protein)
- DDB_G0281669 (hypothetical protein)
- DDB_G0282067 (cation diffusion facilitator family protein)
- DDB_G0282673 (hypothetical protein)
- DDB_G0282801 (involucrin repeat-containing protein)
- DDB_G0282945 (hypothetical protein)
- DDB_G0283191 (hypothetical protein)
- DDB_G0284019 (hypothetical protein)
- DDB_G0284367 (phosphoesterase, PA-phosphatase related-family protein)
- DDB_G0284849 (P-type ATPase)
- DDB_G0284955 (P-type ATPase)
- DDB_G0285541 (hypothetical protein)
- DDB_G0285943 (lung seven transmembrane receptor family protein)
- DDB_G0286043 (hypothetical protein)
- DDB_G0286151 (hypothetical protein)
- DDB_G0286487 (seven transmembrane domain protein)
- DDB_G0286979 (hypothetical protein)
- DDB_G0287439 (hypothetical protein)
- DDB_G0287763 (hypothetical protein)
- DDB_G0287843 (hypothetical protein)
- DDB_G0288717 (hypothetical protein)
- DDB_G0289703 (hypothetical protein)
- DDB_G0290423 (hypothetical protein)
- DDB_G0291203 (hypothetical protein)
- DDB_G0291279 (hypothetical protein)
- DDB_G0291384 (hypothetical protein)
- DDB_G0291554 (hypothetical protein)
- DDB_G0291718 (hypothetical protein)
- DDB_G0291824 (hypothetical protein)
- DDB_G0292132 (multi antimicrobial extrusion family protein)
- DDB_G0292432 (hypothetical protein)
- DDB_G0292606 (hypothetical protein)
- DDB_G0293592 (hypothetical protein)
- DDB_G0293594 (hypothetical protein)
- DDB_G0293714 (hypothetical protein)
- DDB_G0293718 (hypothetical protein)
- DDB_G0294553 (delta 5 fatty acid desaturase)
- fadA (delta 5 fatty acid desaturase)
- fadB (delta 5 fatty acid desaturase)
- kcnma1 (calcium-activated BK potassium channel, alpha subunit)
- npcA (Niemann-Pick C type protein)
- phg1a (TM9 protein A)
- phg1b (TM9 protein B)
- phg1c (TM9 protein C)
- potA (calcium-activated BK potassium channel, alpha subunit family protein)
- sort1 (PDZ domain-containing protein)
- sun2 (SUN domain-containing protein 2)
- symA (calmodulin-binding protein)
- tagA (ABC transporter B family protein)
- tagB (ABC transporter B family protein)
- tagC (ABC transporter B family protein)
- tmem184A (transmembrane protein 184A)
- tmem184C (transmembrane protein 184C)
- tmem184D (transmembrane protein 184D)
- tmem184E (transmembrane protein 184E)
- vmp1 (TMEM49 family protein)
- zntA (zinc transporter)
- zntB (zinc transporter)

Genes annotated directly: is active in, IBA (93):
comG cyb5A cyb5B Dd5P2 Dd5P3 Dd5P4 DDB_G0267500 DDB_G0268346 DDB_G0269086 DDB_G0269272 DDB_G0269448 DDB_G0269488 DDB_G0270206 DDB_G0270752 DDB_G0271610 DDB_G0275147 DDB_G0276087 DDB_G0276445 DDB_G0277663 DDB_G0278311 DDB_G0279829 DDB_G0280747 DDB_G0280813 DDB_G0281069 DDB_G0281501
DDB_G0281845 DDB_G0281903 DDB_G0282683 DDB_G0283551 DDB_G0283553 DDB_G0283595 DDB_G0284481 DDB_G0285439 DDB_G0285827 DDB_G0286239 DDB_G0286479 DDB_G0287445 DDB_G0288001 DDB_G0288009 DDB_G0288731 DDB_G0290005 DDB_G0290225 DDB_G0290697 DDB_G0292044 DDB_G0292110 DDB_G0292340 DDB_G0293258 DG1039 dlpA dlpB
dlpC dymA dymB fcsA fcsB golt1 lvsC lvsD lvsE MF12 myoH myoJ myoM osbA osbB osbC osbD osbE osbF osbG osbH osbI osbJ osbK osbL
pats1 pikD pikE plaA rab8A rab8B rabif rabV rabX rabZ rdiA rdiB sec61b sgtA slc44a2 vatF vatP vps39

Genes annotated directly: located in, ISS; IEA (4):
- ccdc25 (coiled-coil domain-containing protein 25)
- fam49 (FAM49 family protein)
- psenen (gamma-secretase subunit)
- rab1B (Rab GTPase)

Genes annotated directly: located in, ISS (8):
ponC2 ponC5 ponD ponE ponC1 ponC4 pldB ponC3

GO term: membrane
A lipid bilayer along with all the proteins and protein complexes embedded in it and attached to it.
Identifier: GO:0016020
Parent terms: is a cellular anatomical structure
Child terms with annotated genes: plasma membrane (729); clathrin-coated pit (21); outer membrane (34); extrinsic component of membrane (29); organelle membrane (812); phagophore assembly site membrane (16); nuclear outer membrane-endoplasmic reticulum membrane network (270); coated membrane (51); side of membrane (79); plasma membrane region (25); membrane protein complex (306); membrane microdomain (8); pathogen-containing vacuole membrane (2)
